Organism: Xenopus tropicalis
Source: Gene Ontology annotations
Aspect: molecular function
Evidence codes: IBA biological aspect of ancestor

Genes annotated directly (1):
- cd151 (CD151 molecule (Raph blood group)): enables, IBA

GO term: thiosulfate transmembrane transporter activity
Enables the transfer of thiosulfate ions, HS2O3(1-), from one side of a membrane to the other.
Identifier: GO:0015117
Synonyms: thiosulphate transporter activity
Parent terms: is a sulfur compound transmembrane transporter activity
